# GO0043392 negative regulation of dna binding

Organism: Mus musculus
Source: miEAA, miRWalk GO mature

microRNAs (29):
mmu-miR-9-5p, mmu-miR-16-5p, mmu-miR-7b-5p, mmu-miR-1a-3p, mmu-miR-223-3p, mmu-miR-30e-5p, mmu-miR-181a-5p, mmu-miR-196a-5p, mmu-miR-466h-5p, mmu-miR-17-5p, mmu-miR-297a-5p, mmu-miR-24-3p, mmu-miR-29b-3p, mmu-miR-324-5p, mmu-miR-375-3p, mmu-miR-26b-5p, mmu-miR-326-3p, mmu-miR-363-3p, mmu-miR-149-5p, mmu-let-7b-5p, mmu-miR-340-5p, mmu-miR-15a-5p, mmu-miR-362-5p, mmu-miR-136-5p, mmu-miR-27b-3p,
mmu-miR-125b-5p, mmu-miR-122-5p, mmu-miR-206-3p, mmu-miR-19b-3p
